Organism: Homo sapiens
Source: Enrichr library Rare Diseases AutoRIF ARCHS4 Predictions
Set type: genes associated with a disease
Resource: https://amp.pharm.mssm.edu/geneshot/

Genes (200):
ABCC1, ACADVL, ACIN1, ACTN4, ADAM15, AGPAT3, ANAPC2, ANKRD52, ANXA11, AP1B1, APH1A, ARAP1, ARHGEF11, ARHGEF2, ATN1, ATXN2L, ATXN7L3, BAG6, BCL3, BLTP2, CAPN1, CAPNS1, CD81, CDC42BPB, CENPB,
CHMP4B, CHPF2, CIC, CLASRP, CLCN7, CLPTM1, CMTR1, CSNK1G2, CTDSP1, DCAF15, DENND4B, DGKZ, DHX38, DIAPH1, DLST, DNAJC5, DNM2, EHBP1L1, EIF4G1, ELF4, EML3, ERF, ESYT2, FAM120A, FBRS,
FLII, FOSL2, FOXO4, FURIN, GAA, GAK, GANAB, GNAI2, GNB1, GNB2, GRINA, GRK2, GRN, GSK3A, HIRA, HNRNPL, HNRNPUL1, HNRNPUL2, INF2, INPPL1, INTS1, ISY1-RAB43, KDM2A, KDM5C, KHNYN,
KIF1C, KLF13, KLF16, LAMP1, LASP1, LENG8, LRP10, MAFK, MAN2B1, MAN2C1, MAP3K11, MAP7D1, MAPKAPK2, MARK2, MCL1, MEF2D, MGAT1, MGAT4B, MINK1, MLLT6, MOGS, MPRIP, MSN, MVP, MYH9,
MYO1C, MYO9B, NCOR2, NDST1, NEURL4, NFE2L1, NOP9, NPLOC4, NUCB1, OGDH, OGFR, PACS1, PACSIN2, PBX2, PCNX3, PHRF1, PIEZO1, PIM3, PKN1, PLEKHM2, PLXNB2, PLXND1, PNPLA2, PNPLA6, PPARD,
PPP1R12C, PPP1R9B, PPP6R1, PRKACA, PRKCD, PRKCSH, PRRC2A, PTPN23, PXN, RAB1B, RAB35, RAB5C, RALGDS, RAPGEF1, REXO1, RPS6KA4, RXRA, SART1, SBF1, SBNO2, SCAF1, SDF4, SEC16A, SEC61A1, SEPTIN9,
SF1, SKI, SLC38A10, SLC4A2, SMG5, SNRNP70, SRCAP, SRRM2, STAT3, STAT6, STK40, STRN4, SUN2, SUPT6H, SZRD1, TAOK2, TBC1D2B, TBC1D9B, TFE3, TGFB1, TGFBR2, TGOLN2, TJP2, TLE5, TLN1,
TMBIM1, TMEM127, TMEM259, TMEM63B, TNIP1, TPCN1, TRAPPC10, TRIM25, TRIM8, TYK2, U2AF2, UPF1, USF2, USP19, VASP, WDR1, WDR81, WDTC1, XAB2, ZC3H7B, ZDHHC5, ZNF316, ZNF592, ZNF865, ZSWIM8

Set: Madelung disease
